diencephalon development
Homo sapiens, miEAA, miRPathDB GO Biological process mature

microRNAs (5):
hsa-miR-148a-3p, hsa-miR-200b-3p, hsa-miR-203a-3p, hsa-miR-9-3p, hsa-miR-9-5p
